# 2'-5'-oligoadenylate synthetase activity (GO:0001730)

Organism: Mus musculus
Source: miEAA, GO Annotations indirect mature

microRNAs (15):
- mmu-miR-1199-5p
- mmu-miR-297b-3p
- mmu-miR-329-3p
- mmu-miR-362-3p
- mmu-miR-466a-3p
- mmu-miR-466d-3p
- mmu-miR-466e-3p
- mmu-miR-466f-3p
- mmu-miR-466g
- mmu-miR-466i-3p
- mmu-miR-466m-3p
- mmu-miR-466o-3p
- mmu-miR-467f
- mmu-miR-467g
- mmu-miR-669f-3p
